# positive regulation of ERK1 and ERK2 cascade (GO:0070374)

Organism: Caenorhabditis elegans
Source: WormEnrichr library Coexpression Predicted GO Biological Process 2018
Set type: genes predicted for the term from their co-expression with genes already linked to it

Genes (135):
- aat-5 (Amino Acid Transporter)
- abts-3 (Bicarbonate transporter-like transmembrane domain-containing protein)
- ace-1 (Acetylcholinesterase 1)
- ace-2 (Carboxylic ester hydrolase)
- acy-1 (adenylate cyclase)
- acy-3 (adenylate cyclase)
- aex-3 (MAP kinase-activating death domain protein)
- atgp-1 (Aamy domain-containing protein;alpha-glucosidase)
- avr-15 (Ig-like domain-containing protein;Neurotransmitter-gated ion-channel transmembrane domain-containing protein)
- bar-1 (Beta-catenin/armadillo-related protein 1)
- bug-1 (EGF-like domain-containing protein)
- C04E12.4 (PAW domain-containing protein)
- camt-1 (Calmodulin-binding transcription activator homolog 1)
- cca-1 (Voltage-dependent T-type calcium channel subunit alpha)
- ccch-1 (C3H1-type domain-containing protein)
- cccp-1 (CARD domain-containing protein)
- ceh-18 (Homeobox protein ceh-18;POU domain protein)
- che-3 (Cytoplasmic dynein 2 heavy chain 1)
- clip-1 (CAP-Gly domain-containing linker protein 1 homolog)
- deb-1 (Vinculin)
- dep-1 (Receptor-type tyrosine-protein phosphatase dep-1)
- dlk-1 (Mitogen-activated protein kinase kinase kinase dlk-1)
- dyc-1 (Dystrophin-like protein 1)
- eff-1 (Protein kinase domain-containing protein)
- egl-10 (Regulator of G-protein signaling egl-10)
- egl-15 (Myoblast growth factor receptor egl-15;receptor protein-tyrosine kinase)
- egl-19 (Voltage-dependent L-type calcium channel subunit alpha)
- egl-44 (TEA domain-containing protein;Transcription enhancer factor-like protein egl-44)
- egl-8 (1-phosphatidylinositol 4,5-bisphosphate phosphodiesterase;1-phosphatidylinositol 4,5-bisphosphate phosphodiesterase beta egl-8;Phosphoinositide phospholipase C)
- eps-8 (SAM domain-containing protein;SH3 domain-containing protein)
- exc-5 (DH domain-containing protein)
- exc-7 (RRM domain-containing protein)
- F21D12.3 (Amino acid transporter transmembrane domain-containing protein)
- F43B10.1 (EF-hand domain-containing protein)
- F54D1.6 (uncharacterized protein)
- fbl-1 (Fibulin-1)
- feh-1 (Amyloid beta A4 precursor protein-binding family B member 2-like;Protein Fe65 homolog)
- frm-1 (Moesin/ezrin/radixin homolog 1)
- frm-3 (FYVE, RhoGEF and PH domain-containing protein 6;Moesin/ezrin/radixin homolog 1)
- fut-8 (Alpha-(1,6)-fucosyltransferase)
- gap-1 (C2 domain-containing protein;GTPase Activating Protein family;Ras GTPase-activating protein gap-1)
- gbb-1 (G-protein coupled receptors family 3 profile domain-containing protein;Gamma-aminobutyric acid type B receptor subunit 1)
- gcy-28 (Receptor-type guanylate cyclase gcy-28)
- gid-2 (RING-Gid-type domain-containing protein)
- gon-1 (A disintegrin and metalloproteinase with thrombospondin motifs gon-1;Peptidase M12B domain-containing protein)
- gpa-17 (G Protein, Alpha subunit)
- gpcp-1 (Putative glycerophosphocholine phosphodiesterase GPCPD1 homolog 1)
- gtl-1 (TRPM SLOG domain-containing protein)
- hda-4 (Histone deacetylase 4)
- hif-1 (Hypoxia-inducible factor 1;PAS domain-containing protein)
- hlh-11 (Helix-loop-helix protein 11)
- ipp-5 (inositol-polyphosphate 5-phosphatase;putative type I inositol 1,4,5-trisphosphate 5-phosphatase)
- ist-1 (IRS-type PTB domain-containing protein)
- jph-1 (Junctophilin-1)
- kcc-2 (K+/Cl-Cotransporter)
- kgb-1 (GLH-binding kinase 1)
- kin-2 (cAMP-dependent protein kinase regulatory subunit)
- kin-29 (Serine/threonine-protein kinase kin-29)
- kin-36 (Protein kinase domain-containing protein)
- lat-2 (Latrophilin-like protein LAT-2)
- let-756 (Protein let-756)
- let-805 (Fibronectin type-III domain-containing protein;SHOCT domain-containing protein)
- lfe-2 (Inositol-trisphosphate 3-kinase homolog)
- lin-14 (Protein lin-14)
- lin-18 (Inactive tyrosine-protein kinase RYK)
- lin-2 (Protein lin-2)
- lin-59 (putative histone-lysine N-methyltransferase lin-59)
- mca-2 (Calcium-transporting ATPase)
- mef-2 (MEF2 transcription factor homolog)
- mgl-2 (G-protein coupled receptors family 3 profile domain-containing protein)
- mlk-1 (Mitogen-activated protein kinase kinase kinase mlk-1)
- mrp-1 (ABC-type glutathione-S-conjugate transporter)
- myo-1 (Myosin-1)
- ncr-1 (NPC intracellular cholesterol transporter 1 homolog 1)
- nep-2 (Neprilysin-2)
- nhl-1 (RING finger protein nhl-1;RING-type domain-containing protein)
- nhr-3 (Nuclear hormone receptor family member nhr-3)
- nkb-3 (Sodium/potassium-transporting ATPase subunit beta;putative sodium/potassium-transporting ATPase subunit beta-3)
- nlg-1 (Carboxylesterase type B domain-containing protein;Neuroligin-1)
- pat-12 (Protein pat-12)
- pat-2 (Integrin alpha pat-2)
- pde-4 (Phosphodiesterase;putative 3',5'-cyclic-AMP phosphodiesterase pde-4)
- pdfr-1 (Calcitonin receptor-like protein 1)
- pgp-10 (P-GlycoProtein related)
- plc-1 (1-phosphatidylinositol 4,5-bisphosphate phosphodiesterase epsilon-1;Phosphoinositide phospholipase C)
- plx-2 (Plexin-2)
- R07E3.1 (Papain family cysteine protease;Pept_C1 domain-containing protein)
- ras-1 (R-RAS related)
- rbc-1 (RAVE complex protein Rav1 C-terminal domain-containing protein)
- rpm-1 (E3 ubiquitin-protein ligase rpm-1)
- saeg-1 (Suppressor of activated egl-4 protein 1)
- sem-4 (Spalt-like protein sem-4)
- slo-1 (BK channel;Calcium-activated potassium channel slo-1)
- slo-2 (RCK N-terminal domain-containing protein)
- sma-10 (Leucine-rich repeats and immunoglobulin-like domains protein sma-10)
- sma-9 (Transcription factor sma-9)
- snf-11 (Transporter)
- snf-12 (Sodium-dependent transporter snf-12)
- snf-3 (Sodium- and chloride-dependent betaine transporter)
- soc-2 (Leucine-rich repeat protein soc-2)
- sta-2 (Signal transducer and activator of transcription b)
- sulp-8 (STAS domain-containing protein)
- tat-2 (Phospholipid-transporting ATPase)
- tax-6 (Serine/threonine-protein phosphatase 2B catalytic subunit)
- tni-4 (Troponin I 4)
- tnt-4 (Troponin T, skeletal muscle)
- tom-1 (Lethal giant larvae homologue 2 domain-containing protein;V-SNARE coiled-coil homology domain-containing protein)
- tpa-1 (Protein kinase C-like 1)
- trak-1 (HAP1 N-terminal domain-containing protein)
- twk-18 (TWiK family of potassium channels protein 18)
- twk-8 (Potassium channel domain-containing protein)
- uig-1 (PH domain-containing protein;Protein vav)
- unc-103 (Cyclic nucleotide-binding domain-containing protein;Potassium voltage-gated channel unc-103)
- unc-13 (Phorbol ester/diacylglycerol-binding protein unc-13;Protein kinase C)
- unc-14 (RUN domain-containing protein)
- unc-36 (Voltage-dependent calcium channel unc-36)
- unc-43 (Calcium/calmodulin-dependent protein kinase II association-domain domain-containing protein;Calcium/calmodulin-dependent protein kinase type II)
- unc-44 (AO66 ankyrin;Ankyrin-2;Trans-sialidase;UNC-44;ZU5 domain-containing protein)
- unc-49 (Gamma-aminobutyric acid receptor subunit beta;Neur_chan_memb domain-containing protein;Neurotransmitter-gated ion-channel ligand-binding domain-containing protein;Neurotransmitter-gated ion-channel transmembrane domain-containing protein;uncharacterized protein)
- unc-53 (Adapter protein unc-53;Calponin-homology (CH) domain-containing protein)
- unc-68 (Ryanodine receptor)
- unc-70 (Spectrin beta chain)
- unc-73 (CRAL-TRIO domain-containing protein;DH domain-containing protein;Rho guanine nucleotide exchange factor 26;Triple functional domain protein)
- unc-80 (Protein unc-80)
- unc-82 (Protein kinase domain-containing protein)
- unc-83 (KASH domain-containing protein;Nuclear migration protein unc-83)
- unc-89 (Muscle M-line assembly protein unc-89)
- unc-9 (Innexin;Innexin unc-9)
- unc-96 (CRE-UNC-96 protein)
- vab-10 (Calponin-homology (CH) domain-containing protein;GAR domain-containing protein;Microtubule-actin cross-linking factor 1;Nesprin-1;Spectrin beta chain)
- vha-5 (V-type proton ATPase 116 kDa subunit a 2)
- vhp-1 (Tyrosine-protein phosphatase vhp-1;protein-tyrosine-phosphatase)
- Y42A5A.1 (Aminopeptidase)
- Y70G10A.3 (Solute carrier organic anion transporter family member)
- ZC190.4 (SAM domain-containing protein)
